positive regulation of calcium ion transmembrane transporter activity
Homo sapiens, Harmonizome dataset GO Biological Process Annotations

Any process that activates or increases the frequency, rate or extent of calcium ion transmembrane transporter activity. (Gene Ontology, GO_1901021)

Link: http://amigo.geneontology.org/amigo/term/GO:1901021
Set type: biological process
Association: gene-biological process associations from curated gene annotations
Measurement: association by literature curation

Genes (18):
NKX2-5, HTT, STIM2, SLC9A1, TRDN, S100A1, ATP1B1, AKAP6, JPH2, ANK2, PLCG2, GSTM2, GSTO1, STIM1, HAP1, RYR2, PKD2, CRACR2A
